Organism: Homo sapiens
Source: miEAA, miRPathDB GO Biological process mature

microRNAs (4):
- hsa-miR-125a-5p
- hsa-miR-144-3p
- hsa-miR-19a-3p
- hsa-miR-19b-3p

microRNA set: protein K63-linked deubiquitination
